Organism: Homo sapiens
Source: DrugCentral

Targets (15):
- CACNA1G (calcium voltage-gated channel subunit alpha1 G): ion channel
- CACNA1H (calcium voltage-gated channel subunit alpha1 H): pKi 5.356; ion channel
- CACNA1I (calcium voltage-gated channel subunit alpha1 I): ion channel
- CHRM1 (cholinergic receptor muscarinic 1): pKi 6.185; gpcr
- CHRM3 (cholinergic receptor muscarinic 3): pKi 6.18; gpcr
- CHRM4 (cholinergic receptor muscarinic 4): pKi 6.3; gpcr
- CHRM5 (cholinergic receptor muscarinic 5): pKi 6.105; gpcr
- CPT1A (carnitine palmitoyltransferase 1A): enzyme
- CPT2 (carnitine palmitoyltransferase 2): pIC50 4.14; enzyme
- CYP2D6 (cytochrome P450 family 2 subfamily D member 6 (gene/pseudogene)): pIC50 6.027; enzyme
- EGFR (epidermal growth factor receptor): pIC50 5.828; kinase
- FYN (FYN proto-oncogene, Src family tyrosine kinase): pIC50 5.391; kinase
- KCNH2 (potassium voltage-gated channel subfamily H member 2): pIC50 5.11; ion channel
- SIGMAR1 (sigma receptor chaperone 1): pKi 5.962; membrane receptor
- SLC6A2 (solute carrier family 6 member 2): pKi 5.486; transporter

Compound: perhexiline
